Organism: Bos taurus
Source: Gene Ontology annotations
Aspect: biological process
Evidence codes: IBA biological aspect of ancestor; IEA electronic annotation; ISS sequence or structural similarity

Genes annotated directly (5):
- IFNG (interferon gamma): involved in, IBA; IEA
- IRF1 (interferon regulatory factor 1): involved in, IEA; ISS
- IFNGR1 (interferon gamma receptor 1): involved in, IEA
- TYK2 (tyrosine kinase 2): involved in, IEA
- STAT1 (signal transducer and activator of transcription 1): involved in, IEA

GO term: type II interferon-mediated signaling pathway
The series of molecular signals initiated by interferon-gamma binding to its receptor on the surface of a target cell, and ending with the regulation of a downstream cellular process, e.g. transcription. Interferon gamma is the only member of the type II interferon found so far.
Identifier: GO:0060333
Synonyms: gamma-interferon-mediated signaling pathway; immune interferon signaling pathway; interferon-gamma-mediated signaling pathway; interferon-gamma-mediated signalling pathway; type II IFN-mediated signaling pathway
Parent terms: is a interferon-mediated signaling pathway; part of cellular response to type II interferon
